condensed chromosome (GO:0000793)
Rattus norvegicus, miEAA, GO Annotations indirect mature

microRNAs (1):
rno-miR-141-3p
